# GLIS3 (GLIS family zinc finger 3) (part 2 of 2)

Organism: Homo sapiens
Source: TFLink, small- and large-scale evidence

Targets, continued:
METTL6, METTL8, MEX3A, MFAP4, MFGE8, MFNG, MFSD12, MGAT1, MGAT4B, MGLL, MGRN1, MGST1, MICAL2, MICALL1, MICALL2, MICB, MIDEAS, MIDN, MINAR1, MINDY2, MIOS, MIPOL1, MIR1915HG, MISP3, MKLN1,
MKNK2, MLF2, MLLT1, MLLT3, MLLT6, MLST8, MLXIP, MLXIPL, MMEL1, MMP11, MMP15, MMP17, MMP2, MMP23B, MMP24, MMP25, MMRN2, MMS19, MN1, MND1, MNT, MOB1A, MOB3A, MOGAT1, MOGAT3,
MON1A, MORF4L1, MORN2, MORN3, MOV10L1, MPC2, MPDU1, MPHOSPH6, MPIG6B, MPO, MPP1, MPP2, MPST, MPV17L2, MPZ, MRGPRF, MROH1, MROH6, MROH7, MRPL10, MRPL24, MRPL28, MRPL34, MRPL55, MRPL57,
MRPS17, MRPS22, MRPS5, MSANTD3, MSANTD4, MSH6, MSI1, MSI2, MSL1, MSMP, MSRA, MSX1, MT1F, MTA1, MTA3, MTCH1, MTCL1, MTCL2, MTERF1, MTF2, MTFR1L, MTG1, MTHFR, MTHFSD, MTIF2,
MTMR14, MTNAP1, MTPAP, MTRES1, MTRR, MTSS1, MTSS2, MTTP, MTUS2, MUC12, MUC17, MUC4, MUC5AC, MUC5B, MUC6, MUL1, MUS81, MUTYH, MVD, MX1, MXD4, MXI1, MXRA7, MXRA8, MYADM,
MYBBP1A, MYBL1, MYBPC2, MYBPC3, MYBPH, MYBPHL, MYCBPAP, MYCN, MYEF2, MYEOV, MYH14, MYH7B, MYH9, MYL11, MYL12A, MYL3, MYL5, MYL6, MYL9, MYLK, MYMK, MYO15A, MYO18A, MYO1B, MYO1C,
MYO1E, MYO1F, MYO5B, MYO7A, MYO7B, MYOD1, MYOZ3, MYRF, MYZAP, MZT2A, MZT2B, NAA38, NAA40, NAA60, NAA80, NAB1, NACAD, NAGLU, NANOG, NANOS3, NANS, NAP1L1, NAP1L4, NAPA, NAPRT,
NAT14, NAV1, NAV2, NBEAL2, NBL1, NBN, NBR1, NCALD, NCAM1, NCAN, NCAPG2, NCKAP5L, NCLN, NCMAP, NCOA2, NCOA4, NCOR2, NDC1, NDFIP2, NDOR1, NDRG2, NDRG4, NDST1, NDUFA6, NDUFAF1,
NDUFAF3, NDUFAF4, NDUFB1, NDUFB10, NDUFB3, NDUFC1, NDUFS7, NDUFS8, NEBL, NECAB3, NECAP2, NECTIN1, NECTIN4, NEDD4L, NEFM, NEK2, NEK6, NELFA, NELFCD, NELFE, NEU4, NEURL1, NEURL2, NEUROD2, NEUROG2,
NEUROG3, NFASC, NFATC1, NFATC4, NFE2, NFE2L2, NFIA, NFIC, NFKB2, NFKBIA, NFKBIB, NFKBIE, NFKBIL1, NFKBIZ, NFX1, NFYB, NFYC, NGB, NGEF, NGLY1, NHERF1, NHERF2, NHERF4, NHLRC4, NHS,
NHSL1, NHSL3, NICOL1, NID2, NIM1K, NINJ1, NINL, NIPA1, NIPAL3, NIPSNAP2, NISCH, NKAIN3, NKAIN4, NKD1, NKD2, NKPD1, NKX2-5, NKX3-1, NLE1, NLGN1, NLRP6, NLRX1, NME1, NME2, NME3,
NMNAT1, NMRK2, NMUR1, NOC3L, NOC4L, NOL12, NOL3, NOL4L, NOL7, NOMO2, NOP56, NOS3, NOTUM, NOVA1, NOVA2, NOXO1, NPC2, NPHP4, NPHS1, NPM1, NPM2, NPNT, NPPB, NPTX1, NPTX2,
NPY2R, NR0B1, NR1H3, NR2E3, NR2F6, NR3C1, NR3C2, NR4A1, NR5A1, NR5A2, NR6A1, NRARP, NRBP2, NRF1, NRG1, NRG2, NRN1, NRP1, NRP2, NRSN2, NRXN1, NRXN2, NSD1, NSFL1C, NSG1,
NSMF, NT5DC2, NTAN1, NTHL1, NTMT2, NTN1, NTN3, NTNG1, NTNG2, NTRK2, NUAK1, NUDT11, NUDT12, NUDT14, NUDT16, NUDT18, NUDT22, NUMB, NUMBL, NUP37, NUP62, NUS1, NUTF2, NXF1, NXN,
NXPH2, NXPH4, NYAP1, OAF, OAZ2, OBSCN, OBSCN-AS1, OBSL1, OCIAD2, ODAD1, ODAD3, OGFOD1, OGFR, OGFRL1, OLFM2, OLFM3, OLFML2A, OLFML3, OPHN1, OPLAH, OPRL1, OPTN, ORAI1, ORAI2, ORAI3,
ORC2, ORMDL3, OSBP2, OSBPL3, OSBPL9, OSGEPL1, OSGIN1, OSMR, OSR2, OST4, OSTM1, OTOG, OTP, OTUD5, OVOL1, OVOL3, OXER1, OXTR, P2RX4, P2RX5, P4HB, PABPC1, PABPC1L, PABPN1L, PACS2,
PACSIN1, PACSIN3, PADI2, PAFAH1B1, PAFAH2, PAK1, PAK2, PAK4, PAK6, PALM, PALM2AKAP2, PALS1, PAMR1, PANK2, PANK3, PANK4, PANO1, PANX2, PAOX, PAPLN, PAPOLA, PARD3, PARD3B, PARK7, PARM1,
PARP1, PARP10, PARP3, PARP6, PARP8, PARPBP, PARVB, PATJ, PATZ1, PAWR, PAX1, PAX2, PAX4, PAX6, PAX9, PAXBP1, PBX1, PBX3, PCBP1, PCBP2, PCBP3, PCBP4, PCCA, PCDH1, PCDH9,
PCDHGC3, PCDHGC4, PCED1B, PCGF1, PCGF2, PCIF1, PCM1, PCOLCE, PCSK1, PCSK6, PCSK7, PDCD1, PDCD10, PDCD2, PDE2A, PDE4A, PDE4C, PDE6B, PDE6D, PDE6G, PDE7A, PDE8A, PDE9A, PDGFA, PDGFB,
PDGFC, PDGFRA, PDGFRB, PDIA2, PDIA5, PDK2, PDLIM2, PDLIM7, PDP2, PDXK, PDYN, PDZD2, PDZD7, PDZD8, PDZD9, PEAK1, PEAK3, PEAR1, PEG10, PELI3, PELP1, PEMT, PENK, PEPD, PER2,
PEX10, PEX5, PEX6, PFKFB4, PFKL, PFKM, PFKP, PFN1, PGAP4, PGGT1B, PGM2, PGM3, PGP, PGPEP1, PGRMC1, PGS1, PHACTR2, PHACTR3, PHF1, PHF10, PHF19, PHF21B, PHF23, PHF7, PHIP,
PHKA1, PHLDA3, PHLDB1, PHLDB2, PHLDB3, PHLPP1, PHRF1, PIEZO1, PIGG, PIGK, PIGM, PIGQ, PIGS, PIK3CD, PIK3R1, PIK3R3, PIK3R5, PIKFYVE, PILRB, PIM3, PIMREG, PIP4P2, PIP5KL1, PIPOX, PITHD1,
PITPNM2, PITPNM3, PITX1, PIWIL3, PJVK, PKD1, PKHD1L1, PKIB, PKM, PKN3, PKNOX1, PKNOX2, PKP3, PKP4, PLA2G2A, PLA2G4D, PLAAT5, PLAC9, PLAT, PLB1, PLCB1, PLCB3, PLCD1, PLCH2, PLCL2,
PLCXD1, PLD2, PLD3, PLEC, PLEKHA1, PLEKHA2, PLEKHA5, PLEKHA7, PLEKHF1, PLEKHG2, PLEKHG3, PLEKHG4B, PLEKHG5, PLEKHG6, PLEKHH1, PLEKHM1, PLEKHN1, PLEKHO1, PLIN3, PLK3, PLLP, PLPP2, PLPP4, PLPP5, PLTP,
PLXDC1, PLXNB1, PLXNB2, PLXNC1, PLXND1, PM20D2, PMAIP1, PMEPA1, PML, PMP22, PNCK, PNISR, PNKD, PNKP, PNMA2, PNMA3, PNMA8B, PNMT, PNN, PNPLA6, PNPO, PNRC1, PODXL, POLD1, POLD2,
POLD4, POLE, POLG, POLK, POLM, POLR1A, POLR1G, POLR2A, POLR2H, POLR2J2, POLR3D, POMGNT1, PON2, POP4, POPDC1, POR, PORCN, POU2AF1, POU3F1, POU3F2, POU6F1, PPA2, PPCDC, PPFIBP2, PPHLN1,
PPIB, PPIE, PPIF, PPIH, PPIL6, PPM1F, PPM1J, PPM1M, PPM1N, PPME1, PPP1CB, PPP1CC, PPP1R12A, PPP1R12B, PPP1R12C, PPP1R13L, PPP1R15B, PPP1R16A, PPP1R16B, PPP1R18, PPP1R1B, PPP1R1C, PPP1R37, PPP1R42, PPP2R1B,
PPP2R2A, PPP2R3A, PPP2R5C, PPP4R2, PPP4R4, PPP5D1P, PPRC1, PRAG1, PRAM1, PRCD, PRDM16, PRDM5, PRDX1, PRELID2, PRELID3A, PRICKLE2, PRICKLE3, PRICKLE4, PRKAA1, PRKACB, PRKAG2, PRKAR2B, PRKCB, PRKCE, PRKCG,
PRKCI, PRKCQ, PRKCSH, PRKCZ, PRKRA, PRKX, PRLHR, PRMT1, PRMT6, PRMT7, PRMT8, PRNT, PROC, PROCA1, PROKR1, PROM2, PROP1, PROSER3, PROX1, PROX2, PRPF31, PRPF39, PRPF6, PRR12, PRR14,
PRR15, PRR18, PRR27, PRR29, PRR3, PRR36, PRR5, PRR5L, PRR7, PRRC2B, PRRT2, PRRT4, PRRX2, PRSS1, PRSS2, PRSS22, PRSS27, PRSS36, PRSS48, PRSS51, PRSS56, PRTG, PSAPL1, PSD, PSD2,
PSD3, PSD4, PSMA5, PSMA7, PSMB10, PSMC2, PSMD2, PSMD6, PSME2, PSME4, PSMG1, PSMG2, PSORS1C2, PSRC1, PSTPIP1, PTBP1, PTBP3, PTCH1, PTCH2, PTCHD1, PTEN, PTGDS, PTGER1, PTGES2, PTGIR,
PTGIS, PTGR1, PTH1R, PTHLH, PTK6, PTK7, PTMA, PTMS, PTOV1, PTP4A2, PTP4A3, PTPA, PTPN2, PTPN21, PTPN4, PTPN7, PTPN9, PTPRCAP, PTPRG, PTPRN, PTPRN2, PTPRS, PTPRU, PUF60, PUS1,
PVALB, PVALEF, PWWP2B, PWWP3A, PXDC1, PXDN, PXMP2, PXN, PXYLP1, PYCR1, PYGO1, PYGO2, PYROXD1, QRFP, QSOX1, R3HDM4, R3HDML, RAB10, RAB11A, RAB11FIP4, RAB11FIP5, RAB14, RAB1A, RAB1B, RAB21,
RAB25, RAB26, RAB27A, RAB32, RAB34, RAB3IL1, RAB43, RAB6B, RAB9A, RABEP1, RABEPK, RABGAP1L, RABL6, RAC2, RAC3, RACGAP1, RAD17, RAD23B, RAD51D, RAD52, RAE1, RAI14, RALB, RALGDS, RALYL,
RAP1GAP, RAP1GAP2, RAP1GDS1, RAPGEF3, RAPGEF5, RAPGEFL1, RAPH1, RARA, RARG, RASA2, RASA3, RASA4, RASAL1, RASD2, RASGEF1A, RASGEF1B, RASGRP2, RASIP1, RASSF3, RASSF4, RASSF7, RAVER1, RAX, RBBP4, RBBP5,
RBBP7, RBBP8NL, RBBP9, RBFOX2, RBFOX3, RBM14, RBM24, RBM26, RBM39, RBM4, RBMS1, RBP1, RBPJ, RBPMS, RCAN1, RCN1, RCOR1, RCOR2, RDX, RECK, RECQL4, RECQL5, REEP2, RELA, RELL1,
REN, REPS1, RER1, RERE, RESF1, RESP18, REST, RETN, REX1BD, REXO4, RFC2, RFLNA, RFNG, RFT1, RFX1, RFX4, RFXANK, RGL1, RGL4, RGPD8, RGS2, RGS3, RGS8, RGS9, RGS9BP,
RHBDD2, RHBDD3, RHBDL1, RHBDL3, RHCG, RHO, RHOBTB3, RHOC, RHOF, RHOQ, RICTOR, RIIAD1, RILPL1, RIN1, RING1, RIPK4, RIPOR1, RIPOR2, RIPOR3, RITA1, RLF, RMND1, RMND5B, RNASE4, RNASEH1,
RNASEK, RNASEK-C17orf49, RNASET2, RNF111, RNF138, RNF144A, RNF152, RNF166, RNF183, RNF20, RNF207, RNF208, RNF213, RNF214, RNF215, RNF217, RNF220, RNF31, RNF34, RNF44, RNH1, RO60, ROBO3, ROCK2, ROM1,
ROR2, RORB, RORC, RPH3A, RPH3AL, RPIA, RPL19, RPL22, RPL23, RPL23A, RPL26, RPL26L1, RPL27A, RPL28, RPL5, RPL9, RPLP0, RPRD1B, RPRM, RPS18, RPS20, RPS21, RPS27L, RPS3A, RPS6KA1,
RPS6KA2, RPS6KA4, RPS6KA6, RRAS, RRBP1, RREB1, RRM2, RRM2B, RRP12, RRS1, RSAD2, RSPH14, RSPO1, RTBDN, RTF1, RTKN, RTL8A, RTL8B, RTN2, RTN3, RTN4R, RTN4RL1, RUBCNL, RUFY1, RUFY3,
RUFY4, RUMY1, RUNDC3A, RUNX1, RUNX1T1, RUNX3, RUSC1, RXRA, RXRB, RXRG, RYBP, RYK, RYR1, S100A1, S100A10, S100A13, S100A2, S100A5, S100A6, S100PBP, S1PR3, SACK1A, SACK1E, SALL1, SALL2,
SALL4, SAMD10, SAMD11, SAMD14, SAMD4A, SAMD4B, SAP25, SAPCD2, SARDH, SART1, SASS6, SAT2, SATB1, SBNO1, SBNO2, SCAMP5, SCAND1, SCFD1, SCG3, SCGB1C1, SCGB3A1, SCLY, SCMH1, SCN4B, SCN5A,
SCNN1A, SCNN1B, SCRIB, SCRN2, SCRT1, SCUBE1, SCUBE3, SCX, SCYL3, SDC1, SDC3, SDC4, SDCCAG8, SDF4, SDHD, SDK1, SDK2, SDR39U1, SDSL, SEC14L1, SEC23A, SECISBP2L, SECTM1, SELENOF, SELENOK,
SELENOM, SEMA3B, SEMA3F, SEMA3G, SEMA4B, SEMA4D, SEMA4G, SEMA5A, SEMA5B, SEMA6A, SEMA6B, SEMA6C, SENP1, SENP7, SEPTIN1, SEPTIN4, SEPTIN8, SEPTIN9, SERBP1, SERF2, SERINC1, SERINC4, SERPINB8, SERPINB9, SERPINF1,
SERPING1, SERPINH1, SERPINI1, SERTAD2, SET, SETD1A, SETD1B, SEZ6L, SEZ6L2, SF3A2, SF3A3, SFRP1, SFRP2, SFRP5, SFSWAP, SFT2D1, SFT2D3, SFTA2, SFTA3, SFTPB, SFXN3, SFXN5, SGCE, SGF29, SGK1,
SGK3, SGMS1, SGSM3, SH2B2, SH2D3A, SH2D3C, SH2D6, SH3BP1, SH3BP2, SH3GL3, SH3TC1, SHANK2, SHANK3, SHB, SHBG, SHC2, SHC3, SHF, SHFL, SHISA3, SHISA5, SHKBP1, SHLD2, SHOC2, SHOX2,
SHPK, SHROOM2, SHROOM4, SHTN1, SIAE, SIAH1, SIAH2, SIDT1, SIGIRR, SIGLEC10, SIGLEC15, SIGLEC8, SIPA1, SIRT1, SIRT2, SIRT4, SIRT5, SIX5, SKA3, SKI, SKIC2, SKIDA1, SKIL, SKP2, SLA,
SLAIN1, SLC12A4, SLC12A7, SLC12A8, SLC12A9, SLC16A1, SLC16A10, SLC16A3, SLC16A5, SLC16A7, SLC16A8, SLC1A4, SLC1A5, SLC22A11, SLC22A17, SLC22A23, SLC24A1, SLC24A4, SLC25A10, SLC25A12, SLC25A15, SLC25A18, SLC25A22, SLC25A23, SLC25A25,
SLC25A29, SLC25A34, SLC25A37, SLC25A4, SLC25A42, SLC25A45, SLC26A1, SLC26A11, SLC26A6, SLC26A9, SLC27A1, SLC27A2, SLC27A5, SLC29A1, SLC29A3, SLC2A1, SLC2A10, SLC2A4, SLC2A4RG, SLC2A8, SLC30A1, SLC30A7, SLC33A2, SLC34A3, SLC35A1,
SLC35B2, SLC35E4, SLC36A4, SLC37A2, SLC38A5, SLC39A3, SLC39A4, SLC39A6, SLC43A2, SLC44A1, SLC44A4, SLC45A3, SLC45A4, SLC46A1, SLC46A2, SLC4A11, SLC4A1AP, SLC4A2, SLC4A3, SLC4A7, SLC52A1, SLC52A3, SLC5A5, SLC60A1, SLC66A2,
SLC66A3, SLC67A1, SLC6A12, SLC6A3, SLC6A4, SLC6A8, SLC6A9, SLC7A10, SLC7A9, SLC9A1, SLC9A5, SLC9A8, SLCO4A1, SLIRP, SLIT3, SLITRK2, SMAD2, SMAD3, SMAD6, SMAD7, SMAGP, SMARCAD1, SMARCD1, SMARCD3, SMARCE1,
SMC3, SMG5, SMG6, SMIM1, SMIM10, SMIM10L1, SMIM10L2A, SMIM10L2B, SMIM13, SMIM14, SMIM22, SMIM24, SMIM29, SMIM32, SMIM5, SMIM7, SMOC1, SMOX, SMPD1, SMPD2, SMPD3, SMPD4, SMTN, SMTNL1, SMTNL2,
SMYD5, SNAP23, SNAP29, SNAP91, SNAPC2, SNAPC4, SNAPC5, SNCA, SNCAIP, SNCB, SNRNP48, SNRPB, SNRPN, SNTA1, SNTB2, SNURF, SNX1, SNX18, SNX19, SNX21, SNX25, SNX6, SNX7, SNX8, SNX9,
SOBP, SOCS1, SOCS2, SOCS4, SOCS5, SOCS6, SOD2, SOHLH2, SORBS3, SORD, SOS1, SOWAHA, SOWAHD, SOX18, SOX2, SOX8, SP3, SP5, SP6, SP7, SP8, SPA17, SPACA6, SPAG1, SPAG16,
SPAG6, SPART, SPATA24, SPATA31E1, SPATA32, SPCS1, SPDL1, SPEG, SPESP1, SPIDR, SPIN1, SPIN3, SPINK9, SPIRE1, SPIRE2, SPMIP5, SPNS3, SPOCD1, SPON2, SPOP, SPPL2A, SPR, SPRTN, SPRY1, SPRY2,
SPRYD3, SPSB1, SPSB2, SPSB3, SPTAN1, SPTB, SPTBN2, SPTBN4, SPTBN5, SQSTM1, SRC, SRCIN1, SREK1, SRF, SRGAP2, SRGAP2B, SRGAP3, SRI, SRP54, SRRM3, SRRM5, SRSF1, SRSF11, SRSF5, SS18,
SSBP1, SSBP2, SSBP3, SSBP4, SSH3, SSPN, SSR1, SSR4, SSTR3, SSTR4, SSUH2, ST18, ST3GAL2, ST3GAL4, ST6GAL1, ST6GALNAC6, ST7L, ST8SIA1, ST8SIA5, STAB1, STAP2, STARD10, STARD3, STAT5A, STAT5B,
STAT6, STAU1, STC2, STEAP1, STEAP1B, STEAP3, STIMATE, STIMATE-MUSTN1, STK11, STK24, STK32A, STK32C, STK36, STKLD1, STMN1, STMN3, STOML1, STOML2, STOML3, STON1, STOX1, STPG1, STPG3, STRA6, STRN4,
STUB1, STX10, STX16, STX16-NPEPL1, STX17, STX18, STX1A, STX4, STX8, STXBP5, SUCLG1, SUCO, SUGP1, SUGP2, SULF2, SULT1C2, SUN1, SUPT20H, SUPT4H1, SUPT5H, SUPT7L, SURF4, SUSD4, SUSD6, SUV39H2,
SVBP, SVIL, SVOP, SYCE1L, SYCE3, SYCN, SYDE2, SYMPK, SYNC, SYNDIG1, SYNE1, SYNE3, SYNGAP1, SYNGR2, SYNGR3, SYNJ1, SYNJ2, SYNM, SYNRG, SYP, SYT12, SYT2, SYT3, SYT6, SYT8,
SYTL1, SYVN1, TAB1, TACC1, TADA3, TAF1C, TAF4, TAF9, TAFA2, TAFA3, TAFA4, TAFA5, TAGLN2, TAL1, TAMALIN, TANGO2, TANGO6, TARDBP, TARS1, TAS1R3, TASOR2, TBATA, TBC1D1, TBC1D10B, TBC1D10C,
TBC1D13, TBC1D14, TBC1D16, TBC1D24, TBC1D25, TBC1D26, TBC1D5, TBC1D8, TBC1D8B, TBC1D9B, TBCCD1, TBCD, TBCK, TBKBP1, TBL1X, TBL1XR1, TBPL1, TBX10, TBX15, TBX4, TBX6, TCAP, TCEA2, TCEA3, TCERG1L,
TCF15, TCF19, TCF25, TCF3, TCF4, TCF7, TCF7L1, TCF7L2, TCIRG1, TCL1B, TCP11L1, TCP11L2, TCTN1, TDP2, TDRP, TEAD4, TECPR1, TECPR2, TECR, TEDC1, TEDC2, TEKT2, TENM3, TENT4B, TENT5A,
TESC, TESMIN, TET1, TEX26, TEX264, TEX29, TEX44, TFAM, TFAP2A, TFAP4, TFDP1, TFDP2, TFE3, TFF3, TFG, TFPI2, TFPT, TFRC, TGFB1, TGFBR3, TGFBR3L, TGFBRAP1, TGIF1, TGIF2, TGIF2-RAB5IF,
TGM2, THAP1, THAP10, THBS3, THEMIS2, THOC6, THOC7, THSD4, THSD7A, THTPA, THUMPD3, THYN1, TIAM2, TICAM2, TIGD4, TIGD6, TIGIT, TIMM44, TIMM8B, TINAGL1, TINCR, TIPE1, TIPIN, TKFC, TKT,
TKTL1, TLCD2, TLCD3A, TLCD3B, TLDC2, TLE1, TLE2, TLE3, TLE4, TLE5, TLE6, TLK2, TLNRD1, TM4SF4, TM6SF1, TMA16, TMBIM1, TMC4, TMC6, TMC8, TMCC2, TMCC3, TMED2, TMED3, TMED5,
TMEFF1, TMEM105, TMEM106A, TMEM108, TMEM120A, TMEM120B, TMEM121, TMEM123, TMEM130, TMEM131L, TMEM132A, TMEM132D, TMEM135, TMEM144, TMEM145, TMEM150A, TMEM150C, TMEM151B, TMEM175, TMEM179B, TMEM184A, TMEM184B, TMEM185A, TMEM186, TMEM187,
TMEM200B, TMEM201, TMEM203, TMEM216, TMEM234, TMEM238, TMEM238L, TMEM25, TMEM253, TMEM255B, TMEM259, TMEM260, TMEM268, TMEM271, TMEM37, TMEM38A, TMEM38B, TMEM39B, TMEM50B, TMEM52, TMEM59L, TMEM61, TMEM62, TMEM63A, TMEM69,
TMEM72, TMEM74, TMEM74B, TMEM79, TMEM88, TMEM91, TMEM92, TMIE, TMPRSS3, TMPRSS6, TMSB15A, TMSB15B, TMTC4, TMUB2, TMX1, TNC, TNFAIP2, TNFAIP8, TNFRSF12A, TNFRSF14, TNFRSF18, TNFRSF1B, TNFSF13, TNFSF13B, TNIP1,
TNK1, TNK2, TNN, TNNC1, TNNC2, TNNI1, TNNI2, TNNT1, TNNT3, TNRC18, TNRC6A, TNRC6B, TNS1, TNS2, TNS3, TNS4, TOB2, TOGARAM2, TOMM6, TOR4A, TOX, TOX2, TP53BP1, TP53I11, TPBG,
TPBGL, TPD52L1, TPD52L2, TPGS1, TPI1, TPM1, TPM2, TPM3, TPO, TPRA1, TPRN, TPRX1, TPST2, TPT1, TRA2A, TRADD, TRAF2, TRAF4, TRAIP, TRAK1, TRAPPC1, TRAPPC12, TRAPPC14, TRAPPC2L, TRAPPC9,
TRBJ1-3, TRBJ1-4, TRBJ2-1, TRBJ2-2, TRBJ2-2P, TRBV30, TREX2, TRIM14, TRIM17, TRIM2, TRIM29, TRIM3, TRIM31, TRIM44, TRIM46, TRIM47, TRIM67, TRIM7, TRIM8, TRIM9, TRIML2, TRIO, TRIOBP, TRIP10, TRIP6,
TRMO, TRMT1, TRMT10A, TRMT13, TRMT61A, TRPC3, TRPM2, TRPM4, TRPM7, TRPT1, TRPV2, TRPV3, TRPV4, TRPV6, TSC22D3, TSC22D4, TSG101, TSHZ3, TSKU, TSLIG1, TSLIG3C, TSNARE1, TSNAX, TSNAX-DISC1, TSPAN15,
TSPAN18, TSPAN3, TSPAN31, TSPAN4, TSPEAR, TSPOAP1, TSPYL2, TSR3, TSSK3, TST, TTBK2, TTC17, TTC24, TTC28, TTC39A, TTC39C, TTC7A, TTF2, TTI1, TTLL1, TTLL12, TTLL3, TTLL7, TTYH1, TTYH2,
TTYH3, TUB, TUBA1B, TUBA4A, TUBB4A, TUBB8, TUBGCP2, TULP1, TVP23A, TVP23B, TWIST1, TXNDC12, TXNDC17, TXNL4A, TXNRD2, TYK2, TYMP, TYW3, TZMP1, UBA2, UBALD1, UBALD2, UBAP1, UBC, UBE2D2,
UBE2E1, UBE2E2, UBE2E3, UBE2I, UBE2L3, UBE2O, UBE2Q2, UBE3C, UBFD1, UBL4A, UBP1, UBQLN4, UBR4, UBR7, UBTD1, UBTF, UBXN6, UCHL5, UCKL1, UFL1, UGP2, UIMC1, ULK1, ULK4, UMODL1,
UNC13B, UNC13D, UNC45B, UNC50, UNC5A, UNC5C, UNC5D, UNC79, UNC93A, UNC93B1, UPK1A, UPK1B, UPK3A, UPP2, UQCC5, UQCR11, UQCRC2, UQCRQ, URGCP, URGCP-MRPS24, USHBP1, USP11, USP12, USP13, USP15,
USP16, USP2, USP20, USP25, USP30, USP33, USP34, USP39, USP44, USP47, USP49, USP51, USP7, USP8, USP9X, UTP14A, UTP4, UTRN, UTS2R, UVRAG, UVSSA, VAC14, VAMP2, VAMP3, VANGL1,
VANGL2, VARS1, VARS2, VASN, VASP, VAX2, VCAN, VCF1, VDAC3, VEGFA, VEGFC, VEPH1, VEZF1, VGLL3, VILL, VIPR1, VIPR2, VIRMA, VOPP1, VPS13A, VPS28, VPS37A, VPS37B, VPS37C, VPS37D,
VPS52, VPS72, VPS9D1, VRK3, VRTN, VSIG10, VSIR, VSTM2A, VSX2, VTI1A, VWA5B1, VWA5B2, VWA7, WAC, WAS, WASF2, WASL, WBP1, WBP1L, WDFY4, WDHD1, WDR11, WDR13, WDR37, WDR43,
WDR45B, WDR48, WDR55, WDR6, WDR81, WDR82, WDR86, WDR89, WDR90, WDR91, WDTC1, WFDC2, WFIKKN2, WIF1, WIZ, WNK2, WNK4, WNT10A, WNT11, WNT3, WNT3A, WNT4, WNT5A, WNT5B, WNT7A,
WNT9A, WNT9B, WRNIP1, WSCD1, WSCD2, WTIP, WWC1, WWP2, WWTR1, XKR4, XKR5, XKR9, XPO1, XRCC2, XRCC3, XXYLT1, YAF2, YAP1, YARS1, YBX1, YPEL5, YRDC, YTHDF2, YWHAG, YWHAQ,
ZAN, ZBED1, ZBED6, ZBTB10, ZBTB11, ZBTB12, ZBTB17, ZBTB21, ZBTB26, ZBTB3, ZBTB34, ZBTB37, ZBTB38, ZBTB39, ZBTB4, ZBTB40, ZBTB46, ZBTB47, ZBTB48, ZBTB7A, ZBTB7C, ZC3H11A, ZC3H12A, ZC3H18, ZC3H4,
ZC4H2, ZCCHC2, ZCCHC24, ZCWPW1, ZDHHC11, ZDHHC14, ZDHHC17, ZDHHC18, ZDHHC2, ZDHHC6, ZDHHC8, ZER1, ZFAT, ZFHX2, ZFHX3, ZFP36L1, ZFP36L2, ZFP69B, ZFX, ZFYVE19, ZFYVE28, ZG16B, ZGLP1, ZHX1, ZHX1-C8orf76,
ZHX3, ZIC1, ZIC2, ZIC4, ZIC5, ZKSCAN8, ZMIZ1, ZMIZ2, ZMPSTE24, ZMYND8, ZNF106, ZNF117, ZNF121, ZNF140, ZNF141, ZNF146, ZNF16, ZNF160, ZNF177, ZNF180, ZNF217, ZNF219, ZNF221, ZNF226, ZNF239,
ZNF28, ZNF282, ZNF286A, ZNF296, ZNF319, ZNF320, ZNF354C, ZNF358, ZNF384, ZNF385A, ZNF385C, ZNF398, ZNF410, ZNF423, ZNF436, ZNF444, ZNF446, ZNF467, ZNF468, ZNF48, ZNF488, ZNF491, ZNF511, ZNF511-PRAP1, ZNF513,
ZNF528, ZNF532, ZNF559, ZNF562, ZNF565, ZNF574, ZNF576, ZNF579, ZNF580, ZNF581, ZNF593, ZNF608, ZNF616, ZNF638, ZNF639, ZNF649, ZNF653, ZNF668, ZNF684, ZNF687, ZNF69, ZNF696, ZNF701, ZNF707, ZNF710,
ZNF711, ZNF721, ZNF763, ZNF765, ZNF77, ZNF775, ZNF780A, ZNF780B, ZNF786, ZNF804B, ZNF813, ZNF821, ZNF846, ZNF853, ZNF865, ZNFX1, ZNRD2, ZNRF1, ZSCAN12, ZSCAN31, ZSWIM5, ZSWIM6, ZSWIM8, ZYX
